Organism: Homo sapiens
Source: Probes & Drugs

Targets (5):
- IRAK4 (interleukin 1 receptor associated kinase 4): inhibitor; biochemical pActivity 6.33
- NISCH (nischarin): inhibitor
- MTNR1B (melatonin receptor 1B): inhibitor
- NQO2 (N-ribosyldihydronicotinamide:quinone dehydrogenase 2): biochemical pActivity 6.06
- MET (MET proto-oncogene, receptor tyrosine kinase): inhibitor; biochemical pActivity 8.52; cellular pActivity 8.22; drug target

Compound: Tepotinib
